Organism: Homo sapiens
Source: GeneSigDB
Tissue: Brain
Study organism: Human
Platform: affy_HG-Focus
Source paper: PMID 15705901, Table11

Genes (15):
VEGFC, CA9, COL5A2, PLOD2, HDAC1, PDGFRB, TGFA, BNIP3, PDGFRA, TGM2, AK3, COL5A1, STC1, ADM, P4HA1

Signature: Brain_Blum05_23genes
Table 1. Summary of HIF-1a–inducible genes whose expression was decreased
